Organism: Homo sapiens
Source: Harmonizome dataset GO Biological Process Annotations 2025
Set type: biological process
Association: gene-biological process associations from curated gene annotations
Measurement: association by literature curation

Genes (10):
GRK2, ARRB2, ARR3, ADM, DRD3, GRK3, CALCA, GTF2H2, ARRB1, RNF7

Gene list: desensitization of G protein-coupled receptor signaling pathway
Link: http://amigo.geneontology.org/amigo/term/GO:0002029
